Gene group: Olfactory receptors, family 13 (OR13)
Species: Homo sapiens
Database: HGNC gene groups
Identifier: HGNC group 162
Parent terms: subgroup of Olfactory receptors (OR)

Members (23):
OR13A1 OR13C1P OR13C2 OR13C3 OR13C4 OR13C5 OR13C6P OR13C7 OR13C8 OR13C9 OR13D1 OR13D2P OR13D3P OR13E1P OR13F1 OR13G1 OR13H1 OR13I1P OR13J1 OR13K1P OR13Z1P OR13Z2P OR13Z3P
